# positive regulation of tumor necrosis factor (ligand) superfamily member 11 production

Organism: Mus musculus
Source: Gene Ontology annotations
Aspect: biological process
Evidence codes: IMP mutant phenotype; ISO sequence orthology

Any process that activates or increases the frequency, rate or extent of tumor necrosis factor (ligand) superfamily member 11 production.

Genes annotated directly (3):
- Adam8 (a disintegrin and metallopeptidase domain 8): involved in, IMP PMID:20683884
- Ccn1 (cellular communication network factor 1): involved in, ISO
- Ifng (interferon gamma): involved in, ISO

Identifier: GO:2000309
Synonyms: positive regulation of RANKL production; positive regulation of TNFSF11 production
Parent terms: is a positive regulation of tumor necrosis factor superfamily cytokine production; is a regulation of tumor necrosis factor (ligand) superfamily member 11 production
Regulates: positively regulates tumor necrosis factor (ligand) superfamily member 11 production
